# common variable immunodeficiency 10

Organism: Homo sapiens
Source: Rat Genome Database disease ontology annotations
Evidence codes: IAGP association of genotype and phenotype

A common variable immunodeficiency that has material basis in heterozygous mutation in the NFKB2 gene on chromosome 10q24.

Genes annotated directly (2):
- NFKB2 (nuclear factor kappa B subunit 2): IAGP from ClinVar; IAGP from OMIM; IAGP from ClinVar PMID:16199547; 9 more
- TNFRSF13B (TNF receptor superfamily member 13B): IAGP from ClinVar PMID:25741868

Identifier: DOID:0081152
Synonyms: common variable immunodeficiency with central adrenal insufficiency; CVID10; DAVID; deficit in anterior pituitary function and variable immunodeficiency; NFKB2-RELATED DISORDER
Parent terms: is a autosomal dominant disease; is a common variable immunodeficiency
